# positive regulation of metanephric DCT cell differentiation

Organism: Mus musculus
Source: Gene Ontology annotations
Aspect: biological process
Evidence codes: IMP mutant phenotype

Any process that activates or increases the frequency, rate or extent of metanephric DCT cell differentiation.

Genes annotated directly (2):
- Pax2 (paired box 2): involved in, IMP PMID:17314325
- Pax8 (paired box 8): involved in, IMP PMID:17314325

Identifier: GO:2000594
Synonyms: positive regulation of metanephric distal convoluted tubule cell differentiation
Parent terms: is a positive regulation of cell differentiation; is a regulation of metanephric DCT cell differentiation
Regulates: positively regulates metanephric DCT cell differentiation
